Organism: Homo sapiens
Source: Enrichr library BioPlex 2017
Set type: proteins that physically interact with the named protein or belong to its complex
Resource: http://bioplex.hms.harvard.edu/

Genes (19):
APOBEC3D, ASB3, BCAT1, CARD8, CCNDBP1, CELA2B, CELF5, CLASRP, DDX6, ELAVL2, ESRP1, FGL1, LPXN, NME2P1, NUFIP2, NXF2, P4HA2, RBFOX2, TSLIG3A

Gene list: ATXN2
